GO term: cyclin/CDK positive transcription elongation factor complex
Species: Candida albicans SC5314
Database: Gene Ontology annotations
Description: A transcription elongation factor complex that facilitates the transition from abortive to productive elongation by phosphorylating the CTD domain of the large subunit of DNA-directed RNA polymerase II, holoenzyme. Contains a cyclin and a cyclin-dependent protein kinase catalytic subunit.
Identifier: GO:0008024
Parent terms: is a transcription elongation factor complex; is a nuclear cyclin-dependent protein kinase holoenzyme complex; is a carboxy-terminal domain protein kinase complex
Child terms with annotated genes: CTDK-1 complex (1)
Aspect: cellular component
Evidence codes: IBA biological aspect of ancestor

Genes annotated directly (3):
- CAALFM_C104090CA (uncharacterized protein): part of, IBA
- CAALFM_C302260CA (cyclin-dependent serine/threonine protein kinase): part of, IBA
- BUR2 (Bur2p): part of, IBA

Further genes annotated to more specific terms (1):
- CAALFM_C210700CA (uncharacterized protein)
